Gene set: MOLM-13
Species: Homo sapiens
Database: Harmonizome dataset Sanger Dependency Map Cancer Cell Line Proteomics
Description: cell line derived from Acute Myeloid Leukemia Tumour (Cell Model Passports, SIDM00437)
Link: https://cellmodelpassports.sanger.ac.uk/passports/SIDM00437
Set type: cell line
Association: gene-cell line associations by differential expression of genes across cell lines
Measurement: protein expression by mass spectrometry

Higher abundance (99):
- RPS6 (ribosomal protein S6)
- TOMM22 (translocase of outer mitochondrial membrane 22)
- RPL34 (ribosomal protein L34)
- KIFC1 (kinesin family member C1)
- NT5DC1 (5'-nucleotidase domain containing 1)
- HECTD3 (HECT domain E3 ubiquitin protein ligase 3)
- LAMTOR3 (late endosomal/lysosomal adaptor, MAPK and MTOR activator 3)
- USP10 (ubiquitin specific peptidase 10)
- CTSG (cathepsin G)
- PEX11B (peroxisomal biogenesis factor 11 beta)
- CUL1 (cullin 1)
- GEMIN4 (gem nuclear organelle associated protein 4)
- CWF19L1 (CWF19 like cell cycle control factor 1)
- LSS (lanosterol synthase)
- CSF3 (colony stimulating factor 3)
- CNOT6L (CCR4-NOT transcription complex subunit 6 like)
- SYMPK (symplekin scaffold protein)
- MRPL44 (mitochondrial ribosomal protein L44)
- NUP107 (nucleoporin 107)
- RPL3 (ribosomal protein L3)
- NMRK2 (nicotinamide riboside kinase 2)
- VPS25 (vacuolar protein sorting 25 homolog)
- MAPK14 (mitogen-activated protein kinase 14)
- FGF2 (fibroblast growth factor 2)
- POLD1 (DNA polymerase delta 1, catalytic subunit)
- ALDH16A1 (aldehyde dehydrogenase 16 family member A1)
- COG1 (component of oligomeric golgi complex 1)
- PAK1IP1 (PAK1 interacting protein 1)
- ADAR (adenosine deaminase RNA specific)
- PSMD12 (proteasome 26S subunit, non-ATPase 12)
- PRMT1 (protein arginine methyltransferase 1)
- WDR82 (WD repeat domain 82)
- CFAP20 (cilia and flagella associated protein 20)
- ITPA (inosine triphosphatase)
- NCAPG (non-SMC condensin I complex subunit G)
- DBR1 (debranching RNA lariats 1)
- RAB3D (RAB3D, member RAS oncogene family)
- DOHH (deoxyhypusine hydroxylase)
- VPS36 (vacuolar protein sorting 36 homolog)
- NUDCD1 (NudC domain containing 1)
- IER3IP1 (immediate early response 3 interacting protein 1)
- FABP5P11 (fatty acid binding protein 5 pseudogene 11)
- LIG4 (DNA ligase 4)
- RPL36 (ribosomal protein L36)
- DHX8 (DEAH-box helicase 8)
- VPS13C (vacuolar protein sorting 13 homolog C)
- CSNK2A2 (casein kinase 2 alpha 2)
- RPS9 (ribosomal protein S9)
- SLC25A11 (solute carrier family 25 member 11)
- LOC105375357
- PREP (prolyl endopeptidase)
- AP3B1 (adaptor related protein complex 3 subunit beta 1)
- ZW10 (zw10 kinetochore protein)
- KAT7 (lysine acetyltransferase 7)
- C8orf33 (chromosome 8 open reading frame 33)
- ARPC1B (actin related protein 2/3 complex subunit 1B)
- COPS5 (COP9 signalosome subunit 5)
- MAP2K2 (mitogen-activated protein kinase kinase 2)
- ANKRD44 (ankyrin repeat domain 44)
- EIF4A1 (eukaryotic translation initiation factor 4A1)
- RABL3 (RAB, member of RAS oncogene family like 3)
- PHYKPL (5-phosphohydroxy-L-lysine phospho-lyase)
- SACM1L (SAC1 like phosphatidylinositide phosphatase)
- CDC40 (cell division cycle 40)
- RPS7 (ribosomal protein S7)
- EEF1E1 (eukaryotic translation elongation factor 1 epsilon 1)
- NDUFC2 (NADH:ubiquinone oxidoreductase subunit C2)
- SEC24D (SEC24 homolog D, COPII component)
- TMA16 (translation machinery associated 16 homolog)
- MRPS34 (mitochondrial ribosomal protein S34)
- FAF1 (Fas associated factor 1)
- AP3D1 (adaptor related protein complex 3 subunit delta 1)
- PDS5A (PDS5 cohesin associated factor A)
- CDC73 (cell division cycle 73)
- DNAAF5 (dynein axonemal assembly factor 5)
- CAT (catalase)
- GEMIN5 (gem nuclear organelle associated protein 5)
- DPM1 (dolichyl-phosphate mannosyltransferase subunit 1, catalytic)
- ATXN10 (ataxin 10)
- BTAF1 (B-TFIID TATA-box binding protein associated factor 1)
- AP1G1 (adaptor related protein complex 1 subunit gamma 1)
- CAB39 (calcium binding protein 39)
- ECHDC1 (ethylmalonyl-CoA decarboxylase 1)
- CTDSPL2 (CTD small phosphatase like 2)
- SLC52A2 (solute carrier family 52 member 2)
- ARPC2 (actin related protein 2/3 complex subunit 2)
- RAB8A (RAB8A, member RAS oncogene family)
- NUP160 (nucleoporin 160)
- ATP6V1C1 (ATPase H+ transporting V1 subunit C1)
- GPAA1 (glycosylphosphatidylinositol anchor attachment 1)
- STT3A (STT3 oligosaccharyltransferase complex catalytic subunit A)
- MT-ATP6 (mitochondrially encoded ATP synthase 6)
- NLE1 (notchless homolog 1)
- PRPF8 (pre-mRNA processing factor 8)
- SEC11A (SEC11 homolog A, signal peptidase complex subunit)
- RPL6 (ribosomal protein L6)
- DHX36 (DEAH-box helicase 36)
- MRPS24 (mitochondrial ribosomal protein S24)
- PTPN2 (protein tyrosine phosphatase non-receptor type 2)

Lower abundance (98):
- PNPT1 (polyribonucleotide nucleotidyltransferase 1)
- SAP18 (Sin3A associated protein 18)
- RAB7A (RAB7A, member RAS oncogene family)
- BANF1 (barrier to autointegration nuclear assembly factor 1)
- LOC646626
- SSBP1 (single stranded DNA binding protein 1)
- NUP35 (nucleoporin 35)
- MRPS16 (mitochondrial ribosomal protein S16)
- PHF5A (PHD finger protein 5A)
- RRP1 (ribosomal RNA processing 1)
- COX5A (cytochrome c oxidase subunit 5A)
- RAB8B (RAB8B, member RAS oncogene family)
- HNRNPH3 (heterogeneous nuclear ribonucleoprotein H3)
- HNRNPAB (heterogeneous nuclear ribonucleoprotein A/B)
- ALDH6A1 (aldehyde dehydrogenase 6 family member A1)
- MRPL39 (mitochondrial ribosomal protein L39)
- PABPC4 (poly(A) binding protein cytoplasmic 4)
- DIAPH3 (diaphanous related formin 3)
- RPL14 (ribosomal protein L14)
- IMP3 (IMP U3 small nucleolar ribonucleoprotein 3)
- LEMD3 (LEM domain containing 3)
- TMUB1 (transmembrane and ubiquitin like domain containing 1)
- PSMD14 (proteasome 26S subunit, non-ATPase 14)
- PNN (pinin, desmosome associated protein)
- RAE1 (ribonucleic acid export 1)
- WTAP (WT1 associated protein)
- PDHA1 (pyruvate dehydrogenase E1 subunit alpha 1)
- RPL31 (ribosomal protein L31)
- EMC1 (ER membrane protein complex subunit 1)
- PMPCB (peptidase, mitochondrial processing subunit beta)
- NOP56 (NOP56 ribonucleoprotein)
- ARPC5L (actin related protein 2/3 complex subunit 5 like)
- LSM2 (LSM2 homolog, U6 small nuclear RNA and mRNA degradation associated)
- DPY30 (dpy-30 histone methyltransferase complex regulatory subunit)
- CSTF2 (cleavage stimulation factor subunit 2)
- UBE2G2 (ubiquitin conjugating enzyme E2 G2)
- SON (SON DNA and RNA binding protein)
- TIMCC (TIM double twin CX3C motif chaperone)
- NDUFA5 (NADH:ubiquinone oxidoreductase subunit A5)
- ACTBL2 (actin beta like 2)
- ATP6V1E1 (ATPase H+ transporting V1 subunit E1)
- PPP4R1 (protein phosphatase 4 regulatory subunit 1)
- SRSF3 (serine and arginine rich splicing factor 3)
- POR (cytochrome p450 oxidoreductase)
- SRP14 (signal recognition particle 14)
- MRPS22 (mitochondrial ribosomal protein S22)
- SUCLG1 (succinate-CoA ligase GDP/ADP-forming subunit alpha)
- DHRS4 (dehydrogenase/reductase 4)
- HNRNPUL2 (heterogeneous nuclear ribonucleoprotein U like 2)
- SEPHS1 (selenophosphate synthetase 1)
- STRBP (spermatid perinuclear RNA binding protein)
- AP2A1 (adaptor related protein complex 2 subunit alpha 1)
- STRIP1 (striatin interacting protein 1)
- CAPN7 (calpain 7)
- HOOK1 (hook microtubule tethering protein 1)
- TNPO2 (transportin 2)
- IARS2 (isoleucyl-tRNA synthetase 2, mitochondrial)
- VDAC1 (voltage dependent anion channel 1)
- C1QBP (complement C1q binding protein)
- DRAP1 (DR1 associated protein 1)
- NDUFB10 (NADH:ubiquinone oxidoreductase subunit B10)
- ZNF638 (zinc finger protein 638)
- VDAC2 (voltage dependent anion channel 2)
- HNRNPM (heterogeneous nuclear ribonucleoprotein M)
- HNRNPH1 (heterogeneous nuclear ribonucleoprotein H1)
- CHERP (calcium homeostasis endoplasmic reticulum protein)
- CALU (calumenin)
- PABPN1 (poly(A) binding protein nuclear 1)
- RPLP0 (ribosomal protein lateral stalk subunit P0)
- SCO1 (synthesis of cytochrome C oxidase 1)
- SLC25A5 (solute carrier family 25 member 5)
- HNRNPH2 (heterogeneous nuclear ribonucleoprotein H2)
- MRPL40 (mitochondrial ribosomal protein L40)
- PCBP2 (poly(rC) binding protein 2)
- NOL11 (nucleolar protein 11)
- COX4I1 (cytochrome c oxidase subunit 4I1)
- ALYREF (Aly/REF export factor)
- LOC102724978
- ILF3 (interleukin enhancer binding factor 3)
- RPL10A (ribosomal protein L10a)
- HNRNPC (heterogeneous nuclear ribonucleoprotein C)
- HSPD1 (heat shock protein family D (Hsp60) member 1)
- TMED10 (transmembrane p24 trafficking protein 10)
- ELMO2 (engulfment and cell motility 2)
- UTP14A (UTP14A small subunit processome component)
- GOLGA2 (golgin A2)
- LOC100128898 (latexin pseudogene)
- EMD (emerin)
- PSMD4 (proteasome 26S subunit ubiquitin receptor, non-ATPase 4)
- SNW1 (SNW domain containing 1)
- HNRNPA2B1 (heterogeneous nuclear ribonucleoprotein A2/B1)
- TMEM179B (transmembrane protein 179B)
- SF3B2 (splicing factor 3b subunit 2)
- HNRNPA0 (heterogeneous nuclear ribonucleoprotein A0)
- DIDO1 (death inducer-obliterator 1)
- BCAS2 (BCAS2 pre-mRNA processing factor)
- TUBB (tubulin beta class I)
- ANKRD13A (ankyrin repeat domain 13A)
